# Bardet-Biedl syndrome 8

Organism: Mus musculus
Source: Rat Genome Database disease ontology annotations
Evidence codes: IAGP association of genotype and phenotype; ISO sequence orthology

A Bardet-Biedl syndrome that has material basis in homozygous mutation in the TTC8 gene on chromosome 14q31.

Genes annotated directly (1):
- Ttc8 (tetratricopeptide repeat domain 8): IAGP from MouseDO; ISO from CTD; ISO from OMIM; 1 more

Identifier: DOID:0110130
Synonyms: BBS8
Parent terms: is a Bardet-Biedl syndrome
